Organism: Drosophila melanogaster
Source: Gene Ontology annotations
Aspect: biological process
Evidence codes: IBA biological aspect of ancestor

Genes annotated directly (1):
- CG8891 (uncharacterized protein): involved in, IBA

Further genes annotated to more specific terms (1):
- fal (falten)

GO term: purine nucleoside triphosphate catabolic process
The chemical reactions and pathways resulting in the breakdown of purine nucleoside triphosphate, a compound consisting of a purine base linked to a ribose or deoxyribose sugar esterified with triphosphate on the sugar.
Identifier: GO:0009146
Synonyms: purine nucleoside triphosphate breakdown; purine nucleoside triphosphate catabolism; purine nucleoside triphosphate degradation
Parent terms: is a purine nucleoside triphosphate metabolic process; is a nucleoside phosphate catabolic process
Child terms with annotated genes: purine deoxyribonucleoside triphosphate catabolic process (1)
